MYH9 (Homo sapiens): relations recorded in curated interaction databases

MYH9 interacts with AAR2 (BioGRID) [PMID 28515276]; AARS1 (HPRD) [PMID 16263121]; ABLIM1 (IntAct/BioGRID) [PMID 26496610]; ACACA (BioGRID) [PMID 35831314]; ACADM (BioGRID) [PMID 35271311]; ACBD3 (BioGRID) [PMID 35831314]; ACE (BioGRID) [PMID 16186248]; ACE2 (IntAct/BioGRID) [PMID 34873039, 36057605]; ACTA1 (BioGRID) [PMID 26496610]; ACTA2 (BioGRID) [PMID 22939629]; ACTB (IntAct/BioGRID) [PMID 16186248, 22366308, 26496610, 35831314]; ACTBL2 (IntAct/BioGRID) [PMID 26496610]; ACTC1 (IntAct/BioGRID) [PMID 26496610, 30890647]; ACTG1 (IntAct/BioGRID/HPRD) [PMID 16263121, 26496610]; ACTN1 (IntAct/BioGRID/HPRD) [PMID 16263121, 26496610]; ACTN4 (IntAct/BioGRID) [PMID 26496610]; ACTR1A (BioGRID) [PMID 22939629]; ACTR2 (IntAct/BioGRID) [PMID 26496610]; ACTR3 (IntAct/BioGRID) [PMID 26496610]; ACTRT1 (IntAct/BioGRID) [PMID 26496610]; ADARB1 (BioGRID) [PMID 32433965]; ADRM1 (BioGRID) [PMID 35831314]; AFAP1 (IntAct/BioGRID) [PMID 26496610]; AGO2 (BioGRID) [PMID 25681748]; AGO3 (IntAct/BioGRID) [PMID 19167051].
MYH9 interacts with AGR2 (BioGRID) [PMID 30575818]; AHCY (IntAct) [PMID 28877994]; AHCYL1 (BioGRID) [PMID 35831314]; AHDC1 (IntAct/BioGRID) [PMID 26496610]; AHNAK (IntAct/BioGRID) [PMID 26496610]; AKAP10 (BioGRID) [PMID 22863883]; AKT1 (BioGRID) [PMID 24462114]; ALDH1B1 (BioGRID) [PMID 35271311]; ALDOA (HPRD) [PMID 16263121]; ALK (BioGRID) [PMID 16105984]; AMFR (IntAct/BioGRID) [PMID 22119785]; ANLN (IntAct/BioGRID) [PMID 26496610, 31586073]; ANTXR1 (IntAct/BioGRID) [PMID 26496610]; ANXA2 (IntAct/BioGRID) [PMID 26496610]; AP2A1 (IntAct/BioGRID) [PMID 26496610]; AP2B1 (IntAct/BioGRID) [PMID 26496610]; AP2M1 (IntAct/BioGRID) [PMID 26496610]; APBB1 (IntAct) [PMID 24284412]; APEX1 (BioGRID) [PMID 28986522]; APOB (IntAct/BioGRID) [PMID 26496610]; APP (IntAct) [PMID 16049941]; ARFGEF1 (BioGRID) [PMID 35831314]; ARHGAP11A (IntAct/BioGRID) [PMID 26496610]; ARHGAP21 (IntAct/BioGRID) [PMID 26496610]; ARHGAP24 (BioGRID) [PMID 36168627].
MYH9 interacts with ARHGEF17 (IntAct/BioGRID) [PMID 26496610]; ARHGEF28 (IntAct/BioGRID) [PMID 30021884]; ARL6 (BioGRID) [PMID 35844135]; ARMC12 (BioGRID) [PMID 30026490]; ARNT (BioGRID) [PMID 27684187]; ARPC1B (IntAct/BioGRID) [PMID 26496610]; ARPC2 (IntAct/BioGRID) [PMID 26496610]; ARPC3 (IntAct/BioGRID) [PMID 26496610]; ARPC4 (IntAct/BioGRID) [PMID 26496610]; ARPC5L (IntAct/BioGRID) [PMID 26496610]; ARRB1 (IntAct/BioGRID) [PMID 17620599]; ARRB2 (IntAct/BioGRID) [PMID 17620599]; ASCC2 (IntAct/BioGRID/HPRD) [PMID 16169070]; ATG9A (IntAct/BioGRID) [PMID 21169990]; ATG9B (BioGRID) [PMID 34131310]; ATP13A2 (IntAct/BioGRID) [PMID 26496610]; ATP1A1 (BioGRID) [PMID 35681168]; ATP5F1A (BioGRID) [PMID 22939629, 35831314]; ATP5MG (BioGRID) [PMID 26344197]; ATP5PO (BioGRID) [PMID 35271311]; ATXN3 (BioGRID) [PMID 30455355]; AURKB (BioGRID) [PMID 31586073]; BAG1 (BioGRID) [PMID 34428256]; BAP1 (BioGRID) [PMID 35446349]; BASP1 (IntAct/BioGRID) [PMID 26496610, 35831314].
MYH9 interacts with BCAP31 (IntAct/BioGRID) [PMID 26496610]; BECN1 (IntAct) [PMID 20562859]; BGLT3 (BioGRID) [PMID 32347575]; BIRC3 (BioGRID) [PMID 30948266]; BLK (BioGRID) [PMID 33961781]; BMP2K (IntAct/BioGRID) [PMID 26496610]; BOP1 (BioGRID) [PMID 25825154]; BRCA1 (BioGRID) [PMID 26831064]; BRD4 (BioGRID) [PMID 31239290, 32416067]; BRD7 (BioGRID) [PMID 30940648]; BSG (BioGRID) [PMID 28117675]; BTF3 (BioGRID) [PMID 33644029]; BZW1 (BioGRID) [PMID 35831314]; C1QBP (BioGRID) [PMID 35271311]; C1orf174 (IntAct/BioGRID) [PMID 30021884]; CAD (BioGRID) [PMID 35831314]; CALCOCO2 (BioGRID) [PMID 30309841]; CALD1 (IntAct/BioGRID) [PMID 26496610]; CALM1 (BioGRID) [PMID 26496610]; CALM2 (IntAct/BioGRID) [PMID 26496610]; CALM3 (BioGRID) [PMID 26496610]; CALML3 (IntAct/BioGRID) [PMID 26496610]; CAPRIN1 (BioGRID) [PMID 35831314]; CAPZA1 (IntAct/BioGRID) [PMID 26496610]; CAPZA2 (IntAct/BioGRID) [PMID 26496610].
MYH9 interacts with CAPZB (IntAct/BioGRID) [PMID 26496610, 35271311]; CASP4 (IntAct/BioGRID) [PMID 21988832]; CASQ2 (IntAct/BioGRID) [PMID 30021884]; CBL (BioGRID) [PMID 19380743, 21203488, 36470425]; CCDC102A (IntAct/BioGRID) [PMID 26496610]; CCDC124 (IntAct/BioGRID) [PMID 30021884]; CCDC180 (IntAct/BioGRID) [PMID 30021884]; CCDC42 (IntAct/BioGRID) [PMID 30021884]; CCDC50 (IntAct/BioGRID) [PMID 26496610]; CCL11 (IntAct/BioGRID) [PMID 30021884]; CCNF (BioGRID) [PMID 33729478, 36114006]; CCR5 (IntAct) [PMID 12421915]; CD109 (IntAct/BioGRID) [PMID 26496610]; CD163 (HPRD) [PMID 15479433]; CD44 (IntAct/BioGRID) [PMID 26496610]; CD81 (IntAct) [PMID 26212323]; CDC5L (IntAct/BioGRID) [PMID 20467437]; CDC73 (BioGRID) [PMID 22863883, 27462432]; CDCA8 (IntAct/BioGRID) [PMID 26496610]; CDH1 (BioGRID) [PMID 25468996]; CDK2 (IntAct/BioGRID) [PMID 21319273, 26496610]; CDK5RAP2 (IntAct) [PMID 35709258]; CDK7 (BioGRID) [PMID 36042349]; CDK9 (BioGRID) [PMID 26209609]; CEP162 (IntAct/BioGRID) [PMID 26496610].
MYH9 interacts with CEP170 (DIP) [PMID 20386726]; CEP250 (IntAct/BioGRID) [PMID 26496610]; CEP63 (IntAct) [PMID 35709258]; CEP83 (IntAct/BioGRID) [PMID 26496610]; CEP89 (IntAct/BioGRID) [PMID 26496610]; CFL1 (IntAct/BioGRID) [PMID 26496610]; CFL2 (IntAct/BioGRID) [PMID 26496610]; CFTR (IntAct/BioGRID) [PMID 22038833, 26618866, 29924966, 36012204]; CHD3 (BioGRID) [PMID 28977666]; CHD4 (BioGRID) [PMID 28977666, 35831314]; CHMP4B (BioGRID) [PMID 31586073]; CHUK (IntAct) [PMID 14743216]; CIAO3 (IntAct/BioGRID) [PMID 26496610]; CIT (BioGRID) [PMID 31586073]; CLASP2 (DIP) [PMID 20386726]; CLCN2 (IntAct/BioGRID) [PMID 30021884]; CLEC4D (BioGRID) [PMID 34709727]; CLEC4E (BioGRID) [PMID 34709727]; CLINT1 (IntAct/BioGRID) [PMID 26496610]; CLTA (IntAct/BioGRID) [PMID 26496610]; CLTB (IntAct/BioGRID) [PMID 26496610]; CLTC (IntAct/BioGRID) [PMID 26496610]; CNN3 (BioGRID) [PMID 35831314]; COBL (IntAct/BioGRID) [PMID 26496610]; COPS2 (BioGRID) [PMID 35831314].
MYH9 interacts with COPS3 (BioGRID) [PMID 35831314]; COPS4 (BioGRID) [PMID 35831314]; COPS5 (IntAct/BioGRID) [PMID 18850735, 35831314]; COPS6 (BioGRID) [PMID 35831314]; COPS7A (BioGRID) [PMID 35831314]; COPS7B (BioGRID) [PMID 35831314]; COPS8 (BioGRID) [PMID 35831314]; CORO1B (IntAct/BioGRID) [PMID 26496610]; CORO1C (IntAct/BioGRID) [PMID 26496610]; CORO2A (IntAct/BioGRID) [PMID 26496610]; CPM (IntAct/BioGRID) [PMID 26496610]; CREBBP (BioGRID) [PMID 16051665]; CSNK2A1 (BioGRID) [PMID 16186248]; CTBP1 (IntAct) [PMID 31041561]; CTCF (BioGRID) [PMID 30459231]; CTNNB1 (BioGRID) [PMID 27684187, 36448053]; CTTN (IntAct/BioGRID) [PMID 26496610, 28877994]; CUL1 (IntAct/BioGRID) [PMID 21145461]; CUL3 (BioGRID) [PMID 35563538]; CUZD1 (IntAct/BioGRID) [PMID 30021884]; CXCL6 (BioGRID) [PMID 33961781]; CXCR4 (IntAct/HPRD) [PMID 12421915]; CYBRD1 (IntAct/BioGRID) [PMID 26496610]; CYFIP1 (BioGRID) [PMID 35831314]; CYLD (BioGRID) [PMID 27591049, 31067453].
MYH9 interacts with DAB2 (IntAct/BioGRID) [PMID 26496610]; DAPK3 (IntAct/BioGRID) [PMID 26496610]; DBN1 (IntAct/BioGRID) [PMID 26496610]; DCAF1 (BioGRID) [PMID 35831314]; DCAF15 (BioGRID) [PMID 31452512]; DDRGK1 (BioGRID) [PMID 32160526, 32807901]; DDX24 (BioGRID) [PMID 35864588]; DDX39B (BioGRID) [PMID 27684187, 35973989]; DENND2B (IntAct/BioGRID) [PMID 26496610]; DIXDC1 (IntAct/BioGRID) [PMID 26496610]; DNAJA1 (BioGRID) [PMID 35831314]; DNAJA2 (BioGRID) [PMID 35831314]; DOCK7 (IntAct/BioGRID) [PMID 26496610, 35831314]; DOT1L (BioGRID) [PMID 35850772]; DPM2 (BioGRID) [PMID 33961781]; DSG2 (IntAct/BioGRID) [PMID 26496610]; DSN1 (IntAct/BioGRID) [PMID 26496610]; DST (IntAct/BioGRID) [PMID 26496610]; DSTN (IntAct/BioGRID) [PMID 26496610]; DUX4 (IntAct/BioGRID) [PMID 26816005]; DYNC1I2 (BioGRID) [PMID 35831314]; DYNLL1 (BioGRID) [PMID 35831314]; DYNLRB2 (IntAct/BioGRID) [PMID 30021884]; ECT2 (BioGRID) [PMID 31586073]; EED (BioGRID) [PMID 24457600].
MYH9 interacts with EEF1D (BioGRID) [PMID 33029523]; EEF2 (HPRD) [PMID 16263121]; EFHD2 (IntAct/BioGRID) [PMID 26496610]; EFTUD2 (BioGRID) [PMID 28515276]; EGFR (BioGRID) [PMID 22366308]; EIF2B1 (IntAct/BioGRID) [PMID 30021884]; EIF3A (BioGRID) [PMID 22939629]; EIF3C (BioGRID) [PMID 22939629]; EIF3H (HPRD) [PMID 16263121]; EIF3M (HPRD) [PMID 16263121]; EIF4A3 (BioGRID) [PMID 23084401]; EIF4B (BioGRID) [PMID 22939629]; EIF4G1 (BioGRID) [PMID 35831314]; EMC9 (BioGRID) [PMID 35271311]; EMD (BioGRID) [PMID 17620012]; EML4 (BioGRID) [PMID 35831314]; ENKUR (BioGRID) [PMID 35114328, 35296779, 35414777, 36448053]; EP300 (BioGRID) [PMID 33742100]; EPB41 (IntAct/BioGRID) [PMID 17353931]; EPB41L2 (BioGRID) [PMID 35831314]; EPHA3 (BioGRID) [PMID 31577226]; EPS15 (IntAct/BioGRID) [PMID 26496610]; ESR1 (IntAct/BioGRID) [PMID 21182205, 25604459]; ESR2 (IntAct/BioGRID) [PMID 21951318, 25604459]; EVI5 (DIP) [PMID 20386726].
MYH9 interacts with EZH2 (BioGRID) [PMID 36517590]; FAF1 (BioGRID) [PMID 35704671]; FAM171A1 (IntAct/BioGRID) [PMID 30021884]; FANCD2 (BioGRID) [PMID 31180492]; FASN (HPRD) [PMID 16263121]; FBP1 (BioGRID) [PMID 32041737]; FBXO25 (BioGRID) [PMID 20473970]; FBXO43 (BioGRID) [PMID 34645483]; FBXW7 (BioGRID) [PMID 33658012]; FCF1 (IntAct/BioGRID) [PMID 26496610]; FCGR3A (IntAct/BioGRID) [PMID 30021884]; FCHO2 (IntAct/BioGRID) [PMID 26496610]; FGD5 (BioGRID) [PMID 33762435]; FHIP1B (IntAct/BioGRID) [PMID 34882091]; FLII (IntAct/BioGRID) [PMID 26496610, 35831314]; FLNA (IntAct/BioGRID/HPRD) [PMID 16263121, 22939629, 26496610]; FLNB (IntAct/BioGRID) [PMID 26496610]; FLOT1 (IntAct/BioGRID) [PMID 26496610]; FN1 (IntAct/BioGRID) [PMID 19738201, 23750785]; FNBP1 (BioGRID) [PMID 35831314]; FOLR1 (BioGRID) [PMID 34185411]; FOXO1 (BioGRID) [PMID 31754475]; FXR1 (IntAct/BioGRID) [PMID 21653829]; FYN (IntAct/BioGRID) [PMID 26496610]; GABARAPL1 (IntAct) [PMID 20562859].
MYH9 interacts with GABRA1 (BioGRID) [PMID 36030824]; GAGE5 (BioGRID) [PMID 33961781]; GAPDH (HPRD) [PMID 16263121]; GAPVD1 (BioGRID) [PMID 35831314]; GAS2L3 (IntAct/BioGRID) [PMID 26496610]; GBF1 (BioGRID) [PMID 31519766]; GCA (IntAct/BioGRID) [PMID 26496610]; GIGYF2 (BioGRID) [PMID 35831314]; GLDC (BioGRID) [PMID 34244482]; GNAI1 (IntAct/BioGRID) [PMID 26496610]; GNAI2 (IntAct/BioGRID/HPRD) [PMID 16263121, 26496610]; GNAS (IntAct/BioGRID) [PMID 26496610]; GNB2 (IntAct/BioGRID) [PMID 26496610]; GNG12 (IntAct/BioGRID) [PMID 26496610]; GNS (BioGRID) [PMID 35831314]; GOLGA3 (BioGRID) [PMID 35831314]; GOLGA4 (BioGRID) [PMID 35831314]; GPRC5A (IntAct/BioGRID) [PMID 26496610]; GPS1 (BioGRID) [PMID 35831314]; GRB2 (IntAct/BioGRID) [PMID 12577067, 20936779, 24189400, 35831314]; GRIA4 (BioGRID) [PMID 20131911]; GRIN1 (HPRD) [PMID 10862698]; GRK5 (BioGRID) [PMID 22952844]; GSDME (BioGRID) [PMID 36411454]; GSK3B (BioGRID) [PMID 30711629, 31594754, 31754475].
MYH9 interacts with GSN (IntAct/BioGRID) [PMID 26496610]; GSPT1 (BioGRID) [PMID 35831314]; GTSE1 (IntAct/BioGRID) [PMID 26496610]; H2BC5 (IntAct/BioGRID) [PMID 30021884]; H3-3A (BioGRID) [PMID 35831314]; H3-3B (BioGRID) [PMID 35831314]; H4C1 (BioGRID) [PMID 30804502]; H4C11 (BioGRID) [PMID 30804502]; H4C12 (BioGRID) [PMID 30804502]; H4C13 (BioGRID) [PMID 30804502]; H4C14 (BioGRID) [PMID 30804502]; H4C15 (BioGRID) [PMID 30804502]; H4C16 (BioGRID) [PMID 30804502]; H4C2 (BioGRID) [PMID 30804502]; H4C3 (BioGRID) [PMID 30804502]; H4C4 (BioGRID) [PMID 30804502]; H4C5 (BioGRID) [PMID 30804502]; H4C6 (BioGRID) [PMID 30804502]; H4C8 (BioGRID) [PMID 30804502]; H4C9 (BioGRID) [PMID 30804502]; HBZ (BioGRID) [PMID 33961781]; HDAC1 (BioGRID) [PMID 34709266, 35831314]; HDAC2 (BioGRID) [PMID 30737378, 35831314]; HDAC5 (BioGRID) [PMID 21081666]; HDAC6 (BioGRID) [PMID 26643866, 35676659].
MYH9 interacts with HEXIM1 (BioGRID) [PMID 29845934]; HIP1 (IntAct/BioGRID) [PMID 26496610]; HIP1R (IntAct/BioGRID) [PMID 26496610]; HIVEP1 (IntAct/BioGRID) [PMID 30021884]; HMGCS2 (IntAct/BioGRID) [PMID 30021884]; HNRNPA1 (BioGRID) [PMID 25324306, 35831314]; HNRNPU (BioGRID) [PMID 22939629]; HNRNPUL2 (BioGRID) [PMID 35831314]; HSP90AA1 (BioGRID) [PMID 16263121, 35831314]; HSP90AB1 (IntAct/BioGRID/HPRD) [PMID 16263121, 22939629, 26496610, 35831314]; HSPA1A (BioGRID/HPRD) [PMID 16263121, 22939629, 32687490]; HSPA1B (BioGRID/HPRD) [PMID 16263121, 22939629, 32687490]; HSPA1L (BioGRID) [PMID 35831314]; HSPA5 (BioGRID) [PMID 22939629, 35831314, 36042349]; HSPA6 (BioGRID) [PMID 35831314]; HSPA7 (BioGRID) [PMID 22939629, 32687490]; HSPA8 (BioGRID) [PMID 35831314]; HSPA9 (BioGRID) [PMID 35831314]; HSPD1 (BioGRID) [PMID 35271311, 35831314]; HSPH1 (BioGRID/HPRD) [PMID 16263121, 35831314]; HTRA4 (IntAct/BioGRID) [PMID 31470122]; HUWE1 (IntAct/BioGRID) [PMID 25147182, 26496610]; IARS2 (BioGRID/HPRD) [PMID 16263121, 35271311]; IFITM1 (BioGRID) [PMID 34709727]; IKBKE (IntAct) [PMID 14743216].
MYH9 interacts with IKBKG (IntAct) [PMID 14743216]; IMMT (IntAct/BioGRID) [PMID 26496610]; INF2 (IntAct/BioGRID) [PMID 26496610]; INSIG1 (BioGRID) [PMID 32322062]; IQCB1 (IntAct/BioGRID) [PMID 21565611]; IQGAP1 (IntAct/BioGRID) [PMID 26496610, 35831314]; ISG15 (BioGRID) [PMID 16009940, 33024031]; ITGA4 (BioGRID) [PMID 22623428]; ITPR2 (IntAct/BioGRID) [PMID 26496610]; ITPR3 (IntAct/BioGRID) [PMID 26496610]; ITPRID2 (IntAct/BioGRID) [PMID 26496610]; IVNS1ABP (BioGRID) [PMID 23825951]; JKAMP (IntAct/BioGRID) [PMID 30021884]; JMY (IntAct/BioGRID) [PMID 26496610]; JUN (IntAct) [PMID 25609649]; JUP (BioGRID) [PMID 26496610]; KBTBD4 (BioGRID) [PMID 33417871]; KDM1A (BioGRID) [PMID 34709266]; KDM3B (IntAct/BioGRID) [PMID 26496610]; KIF13B (IntAct/BioGRID) [PMID 26496610]; KIF14 (BioGRID) [PMID 31586073]; KIF1B (DIP) [PMID 20386726]; KIF1C (DIP) [PMID 20386726]; KIF20A (BioGRID) [PMID 31586073]; KIF23 (BioGRID) [PMID 31586073].
MYH9 interacts with KIF5B (BioGRID) [PMID 35831314]; KLC1 (BioGRID) [PMID 35831314]; KPNA2 (BioGRID) [PMID 35831314]; KRAS (BioGRID) [PMID 27684187]; KRT17 (IntAct) [PMID 26496610]; LARP7 (BioGRID) [PMID 29845934]; LDHA (HPRD) [PMID 16263121]; LETM1 (BioGRID) [PMID 35271311]; LGALS1 (IntAct/BioGRID) [PMID 26496610]; LGALS9 (BioGRID) [PMID 31995728]; LGR4 (BioGRID) [PMID 24639526]; LIMA1 (IntAct/BioGRID) [PMID 26496610]; LIMCH1 (IntAct/BioGRID) [PMID 26496610]; LMO7 (IntAct/BioGRID) [PMID 26496610, 35831314]; LNX1 (BioGRID) [PMID 29121065]; LOXL2 (BioGRID) [PMID 31409639]; LRPPRC (BioGRID) [PMID 35831314]; LRRC31 (BioGRID) [PMID 33005030]; LRRFIP1 (BioGRID) [PMID 35831314]; LRRFIP2 (IntAct/BioGRID) [PMID 26496610]; LRRK2 (IntAct) [PMID 31046837]; LSS (IntAct/BioGRID) [PMID 26496610]; LTN1 (BioGRID) [PMID 29540532]; LUC7L2 (BioGRID) [PMID 35831314]; LUZP1 (IntAct/BioGRID) [PMID 26496610].
MYH9 interacts with LYN (IntAct/BioGRID) [PMID 26496610]; LZTS2 (IntAct/BioGRID) [PMID 26496610]; MACF1 (IntAct/BioGRID) [PMID 26496610]; MACROH2A1 (IntAct/BioGRID) [PMID 28514442]; MAGOH (BioGRID) [PMID 23084401]; MAP1B (BioGRID) [PMID 35777956]; MAP3K3 (IntAct) [PMID 14743216]; MAPT (IntAct) [PMID 35063084]; MARK4 (BioGRID) [PMID 14594945]; MBD2 (BioGRID) [PMID 35831314]; MCM2 (BioGRID) [PMID 25963833]; MCM5 (BioGRID) [PMID 25963833]; MDH1 (HPRD) [PMID 16263121]; MDH2 (BioGRID) [PMID 35271311]; MEN1 (IntAct/BioGRID/HPRD) [PMID 14508515]; METTL14 (IntAct/BioGRID) [PMID 29507755]; METTL17 (IntAct/BioGRID) [PMID 26496610]; MICAL3 (IntAct/BioGRID) [PMID 26496610]; MIDEAS (IntAct/BioGRID) [PMID 26496610]; MISP (IntAct/BioGRID) [PMID 26496610]; MKRN2 (BioGRID) [PMID 32460013]; MME (IntAct/BioGRID) [PMID 17342744]; MOB2 (BioGRID) [PMID 24981860]; MPRIP (IntAct/BioGRID) [PMID 26496610]; MRPS18B (BioGRID) [PMID 22939629].
MYH9 interacts with MRPS18C (BioGRID) [PMID 35271311]; MSN (IntAct/BioGRID) [PMID 26496610]; MT3 (BioGRID) [PMID 35503771]; MTA2 (BioGRID) [PMID 35831314]; MTDH (BioGRID) [PMID 22199357]; MTHFD1 (HPRD) [PMID 16263121]; MTHFD1L (BioGRID) [PMID 35271311]; MTHFD2 (BioGRID) [PMID 35271311]; MUC13 (IntAct/BioGRID) [PMID 26496610]; MYBPC3 (HPRD) [PMID 6448079]; MYC (BioGRID) [PMID 29467282, 35013218, 35296779, 36424410]; MYCN (BioGRID) [PMID 35013218]; MYG1 (HPRD) [PMID 16263121]; MYH10 (IntAct/BioGRID/HPRD) [PMID 16596254, 22939629, 24981860, 26496610, 35831314]; MYH14 (BioGRID) [PMID 22863883, 35831314]; MYL12A (IntAct/BioGRID) [PMID 22863883, 26496610, 35271311, 35831314]; MYL12B (BioGRID) [PMID 24981860, 33961781, 35271311]; MYL3 (IntAct/BioGRID) [PMID 28514442, 33961781]; MYL6 (IntAct/BioGRID) [PMID 22863883, 22939629, 26496610, 33961781, 35271311, 35831314]; MYL6B (IntAct/BioGRID) [PMID 26496610, 35271311]; MYL9 (IntAct/BioGRID/HPRD) [PMID 16169070, 22863883, 35271311]; MYLK (IntAct/BioGRID) [PMID 26496610]; MYO18A (IntAct/BioGRID) [PMID 26496610]; MYO19 (IntAct/BioGRID) [PMID 26496610]; MYO1B (IntAct/BioGRID) [PMID 26496610].
MYH9 interacts with MYO1C (IntAct/DIP/BioGRID) [PMID 20386726, 26496610, 35831314]; MYO1E (IntAct/BioGRID) [PMID 26344197, 26496610, 35831314]; MYO5A (IntAct/BioGRID) [PMID 26496610]; MYO5B (IntAct/BioGRID) [PMID 26496610]; MYO5C (IntAct/BioGRID) [PMID 26496610]; MYO6 (IntAct/BioGRID) [PMID 26496610]; MYOM1 (HPRD) [PMID 7588733]; MYOM2 (HPRD) [PMID 9529381]; NAA40 (BioGRID) [PMID 33916271]; NANS (HPRD) [PMID 16263121]; NAP1L1 (IntAct/BioGRID) [PMID 26496610]; NAPA (IntAct) [PMID 28877994]; NAPG (IntAct) [PMID 28877994]; NASP (BioGRID) [PMID 35831314]; NCAPD2 (BioGRID) [PMID 35831314]; NCAPD3 (IntAct) [PMID 29028794]; NCAPG (BioGRID) [PMID 35831314]; NCAPH (BioGRID) [PMID 35271311]; NCKIPSD (BioGRID) [PMID 35831314]; NCL (IntAct) [PMID 16403913]; NCOA3 (BioGRID) [PMID 16051665]; NDN (IntAct/BioGRID) [PMID 32529326]; NDUFA3 (BioGRID) [PMID 35271311]; NDUFB3 (BioGRID) [PMID 35271311]; NDUFS5 (BioGRID) [PMID 35271311].
MYH9 interacts with NEDD9 (BioGRID) [PMID 30267961]; NEK2 (BioGRID) [PMID 29863498]; NEK4 (IntAct/BioGRID) [PMID 25798074]; NEXN (IntAct/BioGRID) [PMID 26496610]; NFX1 (IntAct/BioGRID) [PMID 30021884]; NGB (BioGRID) [PMID 31405213]; NNT (BioGRID) [PMID 35271311]; NR2C2 (BioGRID) [PMID 30463901]; NRBP1 (BioGRID) [PMID 35831314]; NREP (BioGRID) [PMID 25336651]; NSFL1C (BioGRID) [PMID 35552390]; NTRK1 (BioGRID) [PMID 25921289]; NUDCD2 (BioGRID) [PMID 32665550]; NUMA1 (HPRD) [PMID 16263121]; NUP93 (DIP) [PMID 20386726]; NUPR1 (BioGRID) [PMID 32780723]; OARD1 (IntAct/BioGRID) [PMID 26496610]; OAT (BioGRID) [PMID 35271311]; OCRL (IntAct) [PMID 25107275]; OPTN (BioGRID) [PMID 33545068]; OR9Q2 (IntAct/BioGRID) [PMID 30021884]; OS9 (IntAct/BioGRID) [PMID 22119785]; OTUD3 (BioGRID) [PMID 31266968]; OTUD6B (BioGRID) [PMID 22863883]; OVGP1 (HPRD) [PMID 16567366].
MYH9 interacts with PACSIN3 (IntAct/BioGRID) [PMID 26496610]; PAGE4 (BioGRID) [PMID 32698014]; PALLD (IntAct/BioGRID) [PMID 26496610]; PALM2AKAP2 (IntAct/BioGRID) [PMID 26496610]; PAN2 (BioGRID) [PMID 23398456]; PAWR (IntAct/BioGRID) [PMID 26496610]; PCDH7 (BioGRID) [PMID 36762613]; PDLIM7 (IntAct/BioGRID) [PMID 26496610]; PDZD8 (BioGRID) [PMID 35271311]; PES1 (BioGRID) [PMID 25825154]; PEX5 (IntAct/BioGRID) [PMID 26496610]; PFN1 (BioGRID) [PMID 33596420]; PGK1 (HPRD) [PMID 16263121]; PHB1 (BioGRID) [PMID 27025967]; PHF3 (IntAct/BioGRID) [PMID 30021884]; PHGDH (IntAct) [PMID 28877994]; PHLDB2 (DIP) [PMID 20386726]; PHLPP1 (BioGRID) [PMID 33397691]; PIAS1 (BioGRID) [PMID 34537242]; PICALM (IntAct/BioGRID) [PMID 26496610]; PIH1D1 (BioGRID) [PMID 28515276]; PIK3C2A (IntAct/BioGRID) [PMID 26496610]; PIK3C3 (BioGRID) [PMID 23569248]; PIK3CA (IntAct) [PMID 34591642]; PIK3R2 (BioGRID) [PMID 19380743].
MYH9 interacts with PINK1 (BioGRID) [PMID 31300519]; PIP5K1A (IntAct/BioGRID) [PMID 26496610]; PKM (HPRD) [PMID 16263121]; PLCG1 (BioGRID) [PMID 35831314]; PLEC (IntAct/BioGRID) [PMID 26496610]; PLEKHA4 (BioGRID) [PMID 31091453]; PLEKHA7 (IntAct) [PMID 28877994]; PLEKHG3 (IntAct/BioGRID) [PMID 26496610]; PLS1 (IntAct/BioGRID) [PMID 26496610]; PMEPA1 (BioGRID) [PMID 31605013]; PML (BioGRID) [PMID 34795231]; PMPCB (BioGRID) [PMID 35271311]; PNMA3 (IntAct/BioGRID) [PMID 26496610]; POC5 (IntAct) [PMID 30845169, 35709258]; PPIA (IntAct/BioGRID) [PMID 26496610]; PPIF (BioGRID) [PMID 35271311]; PPP1CA (IntAct/BioGRID) [PMID 26496610]; PPP1CB (IntAct/BioGRID) [PMID 26496610]; PPP1CC (IntAct/BioGRID) [PMID 26496610, 30344098]; PPP1R12A (IntAct/BioGRID) [PMID 26496610, 35831314]; PPP1R12B (IntAct/BioGRID) [PMID 26496610]; PPP1R9B (IntAct/BioGRID) [PMID 26496610]; PPP2CA (IntAct/BioGRID) [PMID 21988832]; PPP2R1A (BioGRID) [PMID 35831314]; PPP2R2A (BioGRID) [PMID 35831314].
MYH9 interacts with PPP6R3 (BioGRID) [PMID 35831314]; PRC1 (BioGRID) [PMID 31586073]; PRKAR2A (BioGRID) [PMID 35831314]; PRKCE (BioGRID) [PMID 11897493]; PRKCI (BioGRID) [PMID 35831314]; PRKD2 (IntAct/BioGRID) [PMID 22909819, 30652415]; PRKDC (HPRD) [PMID 16263121]; PRKN (BioGRID) [PMID 32929329, 35256949, 35509820]; PRMT1 (BioGRID) [PMID 34728620, 35831314]; PRMT5 (BioGRID) [PMID 35831314]; PRPF4 (BioGRID) [PMID 35831314]; PSAT1 (HPRD) [PMID 16263121]; PSMA1 (BioGRID) [PMID 35831314]; PSMA3 (BioGRID) [PMID 30009671]; PSMB10 (IntAct/BioGRID) [PMID 26496610, 35271311]; PSMB5 (HPRD) [PMID 16263121]; PSMB6 (BioGRID) [PMID 35831314]; PSMB7 (BioGRID) [PMID 35831314]; PSMC1 (BioGRID) [PMID 35831314]; PSMC2 (BioGRID) [PMID 35831314]; PSMC4 (BioGRID) [PMID 35831314]; PSMC5 (BioGRID) [PMID 35831314]; PSMC6 (BioGRID) [PMID 35831314]; PSMD1 (BioGRID) [PMID 35831314]; PSMD11 (BioGRID) [PMID 35831314].
MYH9 interacts with PSMD2 (BioGRID) [PMID 35831314]; PSMD3 (BioGRID) [PMID 35831314]; PSMD6 (BioGRID) [PMID 35831314]; PSMD7 (BioGRID) [PMID 35831314]; PSME3 (BioGRID) [PMID 22939629]; PTMA (BioGRID) [PMID 30719818]; PTP4A3 (BioGRID) [PMID 33961781]; PTPA (BioGRID) [PMID 19156129]; PTPN6 (HPRD) [PMID 12705885]; PXN (BIND) [PMID 15163412]; RAB11A (BioGRID) [PMID 22939629]; RAC1 (IntAct/BioGRID) [PMID 20936779]; RAD18 (BioGRID) [PMID 27377895]; RAF1 (BioGRID) [PMID 36244648]; RAI14 (IntAct/BioGRID) [PMID 26496610]; RALA (BioGRID) [PMID 22939629]; RANBP2 (DIP) [PMID 20386726]; RANGAP1 (DIP) [PMID 20386726]; RBBP7 (BioGRID) [PMID 35831314]; RBPMS (IntAct/BioGRID) [PMID 26496610]; RBX1 (BioGRID) [PMID 33961781]; RCOR1 (BioGRID) [PMID 34709266, 35831314]; RHOG (IntAct) [PMID 33513601]; RICTOR (BioGRID) [PMID 35973513]; RIOK1 (BioGRID) [PMID 21081503].
MYH9 interacts with RIPK2 (IntAct) [PMID 14743216]; RNF113A (BioGRID) [PMID 35819319]; RNF123 (BioGRID) [PMID 29676528]; RNF125 (BioGRID) [PMID 35710093]; RNF170 (IntAct/BioGRID) [PMID 26496610]; RNH1 (BioGRID) [PMID 35831314]; ROCK1 (IntAct/DIP) [PMID 26368311]; RPA1 (BioGRID) [PMID 24332808]; RPA2 (BioGRID) [PMID 24332808]; RPA3 (BioGRID) [PMID 24332808]; RPL22 (IntAct/BioGRID) [PMID 26496610]; RPL5 (HPRD) [PMID 16263121]; RPL7 (HPRD) [PMID 16263121]; RPLP0 (HPRD) [PMID 16263121]; RPN1 (IntAct) [PMID 28877994]; RPRD1B (IntAct) [PMID 28877994]; RPS14 (BioGRID) [PMID 35831314]; RPS3A (HPRD) [PMID 16263121]; RPS4X (HPRD) [PMID 16263121]; RPS6 (HPRD) [PMID 16263121]; RPSA (IntAct/HPRD) [PMID 16263121, 28877994]; RPTOR (BioGRID) [PMID 25940091]; RRBP1 (IntAct) [PMID 28877994]; RSPRY1 (IntAct) [PMID 28877994]; RUFY1 (BioGRID) [PMID 36282215].
MYH9 interacts with RUVBL1 (BioGRID) [PMID 35831314]; RUVBL2 (BioGRID) [PMID 35831314]; RXRA (BioGRID) [PMID 27684187]; S100A1 (IntAct) [PMID 31837246]; S100A11 (IntAct) [PMID 31837246]; S100A14 (IntAct) [PMID 31837246]; S100A2 (IntAct) [PMID 31837246]; S100A3 (IntAct) [PMID 31837246]; S100A4 (IntAct/DIP/BioGRID/HPRD) [PMID 15289939, 20421509, 22460785, 22483112, 31837246, 33961781]; S100A5 (IntAct) [PMID 31837246]; S100A6 (IntAct) [PMID 31837246]; S100A7 (IntAct) [PMID 31837246]; S100A7A (IntAct) [PMID 31837246]; S100B (IntAct) [PMID 31837246]; S100G (IntAct) [PMID 31837246]; S100P (IntAct) [PMID 15171681, 31837246]; SAFB (IntAct) [PMID 28877994]; SDC4 (IntAct) [PMID 28877994]; SDCCAG8 (IntAct) [PMID 27224062]; SEC13 (IntAct) [PMID 28877994]; SEC16A (IntAct/BioGRID) [PMID 26496610]; SEC23A (IntAct) [PMID 28877994]; SEC23B (IntAct) [PMID 28877994]; SEC24C (IntAct) [PMID 28877994]; SEH1L (IntAct) [PMID 28877994].
MYH9 interacts with SEL1L (BioGRID) [PMID 22939629]; SEMA7A (IntAct) [PMID 28877994]; SEPHS1 (IntAct) [PMID 28877994]; SEPTIN2 (IntAct) [PMID 28877994]; SEPTIN7 (IntAct/BioGRID) [PMID 22939629, 28877994]; SERF2 (HPRD) [PMID 16263121]; SERPINH1 (IntAct) [PMID 28877994]; SET (IntAct) [PMID 28877994]; SETD1A (IntAct) [PMID 28877994]; SF1 (IntAct) [PMID 28877994]; SFPQ (IntAct) [PMID 28877994]; SGF29 (IntAct) [PMID 28877994]; SGTA (IntAct) [PMID 28877994]; SH3GL1 (IntAct) [PMID 28877994]; SH3KBP1 (IntAct) [PMID 28877994]; SHC1 (IntAct/BioGRID) [PMID 19380743, 24189400]; SHKBP1 (IntAct) [PMID 28877994]; SHROOM3 (IntAct/BioGRID) [PMID 26496610]; SIK2 (BioGRID) [PMID 33947818]; SIPA1 (IntAct/BioGRID) [PMID 26496610]; SIPA1L3 (IntAct/BioGRID) [PMID 26496610, 28877994]; SIRT7 (BioGRID) [PMID 22586326]; SLBP (IntAct) [PMID 28877994]; SLFN11 (BioGRID) [PMID 33536335, 33863777]; SMARCC1 (BioGRID) [PMID 35831314].
MYH9 interacts with SMC2 (BioGRID) [PMID 35831314]; SMC4 (BioGRID) [PMID 35831314]; SMN1 (IntAct) [PMID 28877994]; SMN2 (IntAct) [PMID 28877994]; SMTN (IntAct) [PMID 28877994]; SNAI1 (BioGRID) [PMID 29331416]; SNCA (BioGRID) [PMID 36634849]; SNRNP70 (IntAct/BioGRID) [PMID 28877994, 29802200]; SNRPD2 (BioGRID) [PMID 35831314]; SNW1 (IntAct/BioGRID) [PMID 20467437, 28877994]; SNX9 (IntAct) [PMID 28877994]; SORBS1 (IntAct) [PMID 28877994]; SORBS2 (IntAct/BioGRID) [PMID 26496610, 28877994]; SORD (IntAct/BioGRID) [PMID 26496610]; SP1 (BioGRID) [PMID 22266860]; SPAG9 (BioGRID) [PMID 35831314]; SPATA16 (IntAct/BioGRID) [PMID 30021884]; SPDL1 (BioGRID) [PMID 30258100]; SPECC1 (IntAct/BioGRID) [PMID 26496610]; SPECC1L (IntAct/BioGRID) [PMID 26496610]; SPEF2 (IntAct/BioGRID) [PMID 30021884]; SPHK1 (IntAct) [PMID 25216046]; SPINT1 (IntAct) [PMID 28877994]; SPTAN1 (IntAct/BioGRID/HPRD) [PMID 16263121, 22939629, 26496610, 28877994, 35831314]; SPTBN1 (IntAct/BioGRID) [PMID 26496610, 28877994, 35831314].
MYH9 interacts with SPTBN2 (IntAct/BioGRID) [PMID 26496610]; SQSTM1 (IntAct) [PMID 28877994]; SRC (IntAct) [PMID 28877994]; SRRM2 (IntAct) [PMID 28877994]; SRRT (IntAct) [PMID 28877994]; SRSF10 (BioGRID) [PMID 34316707]; SRSF5 (BioGRID) [PMID 26344197]; SSB (BioGRID) [PMID 26344197]; SSBP1 (BioGRID) [PMID 19759019]; SSBP2 (BioGRID) [PMID 19759019]; SSH2 (IntAct/BioGRID) [PMID 26496610]; SSR1 (IntAct) [PMID 28877994]; STK38L (BioGRID) [PMID 24981860]; STOM (BioGRID) [PMID 26496610]; STOML2 (IntAct) [PMID 28877994]; STON2 (IntAct/BioGRID) [PMID 26496610, 28877994]; STUB1 (BioGRID) [PMID 34131310]; STX12 (IntAct/BioGRID) [PMID 26496610]; SUN2 (IntAct) [PMID 22555292]; SVIL (IntAct/BioGRID) [PMID 26496610]; SYNPO (IntAct/BioGRID) [PMID 26496610]; SYVN1 (IntAct/BioGRID) [PMID 22119785]; TARDBP (BioGRID) [PMID 20020773]; TCEA2 (IntAct/BioGRID) [PMID 26496610]; TCP1 (HPRD) [PMID 16263121].
MYH9 interacts with TERF1 (BioGRID) [PMID 20811636]; TERF2 (BioGRID) [PMID 20811636]; TET2 (BioGRID) [PMID 29735542]; TEX101 (IntAct/BioGRID) [PMID 30097533]; TFCP2 (BioGRID) [PMID 31501420]; TGM2 (BioGRID) [PMID 35831314]; TGOLN2 (BioGRID) [PMID 35696571]; THBS1 (BioGRID) [PMID 34635636]; TMOD1 (IntAct/BioGRID) [PMID 26496610]; TMOD3 (IntAct/BioGRID) [PMID 26496610]; TMPO (BioGRID) [PMID 28902428]; TNF (BioGRID) [PMID 27545878]; TNFAIP1 (IntAct/BioGRID) [PMID 26496610]; TNFRSF1A (IntAct) [PMID 14743216]; TNFRSF1B (IntAct) [PMID 14743216]; TNKS1BP1 (BioGRID) [PMID 35831314]; TNPO1 (BioGRID) [PMID 35831314]; TP53 (BioGRID) [PMID 25144556, 35114328]; TPM1 (IntAct/BioGRID) [PMID 26496610]; TPM2 (IntAct/BioGRID) [PMID 26496610]; TPM3 (IntAct/BioGRID/HPRD) [PMID 16263121, 26496610, 35831314]; TPM4 (IntAct/BioGRID) [PMID 22939629, 26496610]; TPRN (IntAct/BioGRID) [PMID 26496610]; TRAF3IP1 (IntAct/BioGRID) [PMID 20391533]; TRAF4 (BioGRID) [PMID 16969126].
MYH9 interacts with TRAP1 (BioGRID) [PMID 35271311]; TRIB3 (BioGRID) [PMID 34729304]; TRIM14 (BioGRID) [PMID 29053956]; TRIM25 (IntAct/BioGRID) [PMID 22810585, 29117863]; TRIM31 (BioGRID) [PMID 34650049]; TRIM33 (BioGRID) [PMID 36261009]; TRIM37 (BioGRID) [PMID 33194618]; TRIM56 (IntAct/BioGRID) [PMID 26496610]; TRIM67 (BioGRID) [PMID 36215168]; TRIM72 (BioGRID) [PMID 22253476]; TRIOBP (IntAct/BioGRID) [PMID 26496610]; TRMO (IntAct/BioGRID) [PMID 28514442]; TRPM6 (IntAct) [PMID 18675813]; TRPM7 (IntAct) [PMID 18675813]; TSGA10 (BioGRID) [PMID 20797700]; TSR1 (BioGRID) [PMID 35831314]; TTC16 (IntAct/BioGRID) [PMID 30021884]; TTLL6 (IntAct/BioGRID) [PMID 26496610]; TTN (HPRD) [PMID 8063857]; TUBA1B (BioGRID) [PMID 35831314]; TUBA4A (BioGRID) [PMID 22939629]; TUBB4B (BioGRID) [PMID 35831314]; TUFM (HPRD) [PMID 12577067]; TWF1 (IntAct/BioGRID) [PMID 26496610]; TWF2 (IntAct/BioGRID) [PMID 26496610].
MYH9 interacts with U2AF2 (BioGRID) [PMID 35831314]; UACA (IntAct/BioGRID) [PMID 26496610]; UBA1 (HPRD) [PMID 16263121]; UBASH3B (IntAct/BioGRID) [PMID 19380743, 24189400]; UBC (BioGRID) [PMID 35296779]; UBE2I (BioGRID) [PMID 19596686]; UBE2M (BioGRID) [PMID 28581483]; UBE3A (BioGRID) [PMID 16051665, 35114328, 35831314]; UBE3C (BioGRID) [PMID 30503554]; UBQLN2 (BioGRID) [PMID 30442662]; UCHL1 (BioGRID) [PMID 32120844]; UFL1 (BioGRID) [PMID 32807901]; UNC45A (IntAct/BioGRID) [PMID 26496610]; UQCRFS1 (BioGRID) [PMID 35271311]; URI1 (IntAct) [PMID 15923622]; USP1 (IntAct/BioGRID) [PMID 19615732]; USP11 (BioGRID) [PMID 33567341, 35831314, 36490346]; USP14 (BioGRID) [PMID 30425250]; USP15 (BioGRID) [PMID 35831314]; USP2 (BioGRID) [PMID 36448053]; USP45 (IntAct/BioGRID) [PMID 19615732, 25538220]; USP47 (BioGRID) [PMID 35831314]; USP7 (BioGRID) [PMID 25925205, 35296779]; VCAM1 (IntAct/BioGRID) [PMID 19738201, 22623428]; VCL (BIND) [PMID 15163412].
MYH9 interacts with VIM (BioGRID) [PMID 35831314]; VIRMA (BioGRID) [PMID 29507755]; VTA1 (BioGRID) [PMID 35831314]; WDR1 (IntAct/BioGRID) [PMID 26496610]; WDR5 (BioGRID) [PMID 35831314]; WDR6 (BioGRID) [PMID 35831314]; WDR76 (IntAct/BioGRID) [PMID 26496610, 31353912]; WEE2-AS1 (BioGRID) [PMID 36123327]; WFDC2 (IntAct) [PMID 25362534]; WIPF1 (BioGRID) [PMID 35831314]; WNK1 (IntAct) [PMID 20936779]; XPO1 (HPRD) [PMID 16263121]; XRCC6 (BioGRID) [PMID 30585729]; YAP1 (BioGRID) [PMID 27684187, 31501420]; YES1 (IntAct/BioGRID) [PMID 26496610]; YWHAQ (BioGRID) [PMID 20618440, 35831314]; YWHAZ (IntAct/BioGRID) [PMID 20618440, 20936779]; ZBTB18 (IntAct) [PMID 35800763]; ZBTB20 (IntAct/BioGRID) [PMID 26496610]; ZC3H18 (BioGRID) [PMID 29298432]; ZFYVE21 (BioGRID) [PMID 20890123]; ZNF518A (IntAct/BioGRID) [PMID 27705803]; ZNF598 (BioGRID) [PMID 28685749]; ZNF787 (BioGRID) [PMID 35831314]; ZRANB1 (BioGRID) [PMID 35944360].
MYH9 is in a complex with ACTA2 (CORUM) [PMID 16606694]; ACTB (CORUM) [PMID 17620012]; CNN3 (CORUM) [PMID 17620012]; EMD (CORUM) [PMID 17620012]; LMO7 (CORUM) [PMID 17620012]; MYL12A (CORUM) [PMID 16606694]; MYL6 (CORUM) [PMID 16606694]; MYO1E (CORUM) [PMID 17620012]; SIKE1 (CORUM) [PMID 17620012]; SPTAN1 (CORUM) [PMID 17620012]; WAS (CORUM) [PMID 16606694]; WIPF1 (CORUM) [PMID 16606694].